# ovarian dysgenesis 5

Organism: Homo sapiens
Source: GenCC gene-disease validity submissions

Genes (1):
- SOHLH1 (spermatogenesis and oogenesis specific basic helix-loop-helix 1): limited (autosomal dominant, Ambry Genetics); strong (autosomal recessive, Labcorp Genetics (formerly Invitae)) PMID:16690745 PMID:25774885; strong (autosomal recessive, PanelApp Australia) PMID:16690745 PMID:20506135

Identifier: MONDO:0054666
